Relations of Homo sapiens MBTPS2 in curated interaction databases, through Pathway Commons

MBTPS2 interacts with ADAM30 (BioGRID) [PMID 33961781]; ATF6B (HPRD) [PMID 11163209]; BSCL2 (BioGRID) [PMID 33961781]; C15orf32 (BioGRID) [PMID 33961781]; FAM8A1 (BioGRID) [PMID 26186194, 33961781]; IL17RC (IntAct/BioGRID) [PMID 28514442]; NKAIN1 (BioGRID) [PMID 33961781]; OR6T1 (BioGRID) [PMID 33961781]; PLEKHA4 (BioGRID) [PMID 31091453]; PRKN (BioGRID) [PMID 35256949]; SARAF (IntAct/BioGRID) [PMID 26186194, 28514442]; SYVN1 (BioGRID) [PMID 26186194]; VIRMA (BioGRID) [PMID 29507755].